Organism: Homo sapiens
Source: Enrichr library DisGeNET
Set type: genes associated with a disease
Resource: https://www.disgenet.org

Genes (13):
IFNG, HFE, IFNB1, RIT2, CXCL8, IL1B, IFNA13, RBM45, IL1RN, IFNA1, IFNA2, HLA-DRB1, IL4

Gene set: Chronic active hepatitis C
